Disease: hyperekplexia 1
Species: Caenorhabditis elegans
Database: Alliance of Genome Resources disease annotations
Description: A hyperekplexia that has material basis in heterozygous, homozygous, or compound heterozygous mutation in the GLRA1 gene on chromosome 5q32.
Identifier: DOID:0060696
Synonyms: GLRA1-related condition; hereditary hyperekplexia 1; HKPX1
Parent terms: is a autosomal dominant disease; is a autosomal recessive disease; is a hyperekplexia
Evidence codes: IEA electronic annotation

Associated genes (14):
- lgc-51 (Ligand-Gated ion Channel): implicated via orthology, IEA based on GLRA1 (Hsa), Glra1 (Mmu)
- glc-2 (Glutamate-gated chloride channel subunit beta): implicated via orthology, IEA based on GLRA1 (Hsa), Glra1 (Mmu)
- glc-1 (Glutamate-gated chloride channel alpha): implicated via orthology, IEA based on GLRA1 (Hsa), Glra1 (Mmu)
- avr-15 (Ig-like domain-containing protein;Neurotransmitter-gated ion-channel transmembrane domain-containing protein): implicated via orthology, IEA based on GLRA1 (Hsa), Glra1 (Mmu)
- glc-3 (Ig-like domain-containing protein): implicated via orthology, IEA based on GLRA1 (Hsa), Glra1 (Mmu)
- lgc-41 (Ligand-Gated ion Channel): implicated via orthology, IEA based on GLRA1 (Hsa), Glra1 (Mmu)
- lgc-57 (Glycine receptor subunit beta-type 4): implicated via orthology, IEA based on GLRA1 (Hsa), Glra1 (Mmu)
- lgc-42 (Ligand-Gated ion Channel): implicated via orthology, IEA based on GLRA1 (Hsa), Glra1 (Mmu)
- lgc-39 (Ligand-Gated ion Channel): implicated via orthology, IEA based on GLRA1 (Hsa), Glra1 (Mmu)
- lgc-58 (Ligand-Gated ion Channel): implicated via orthology, IEA based on GLRA1 (Hsa), Glra1 (Mmu)
- avr-14 (Ig-like domain-containing protein;Neurotransmitter-gated ion-channel ligand-binding domain-containing protein): implicated via orthology, IEA based on GLRA1 (Hsa), Glra1 (Mmu)
- glc-4 (Glutamate-gated ChLoride channel): implicated via orthology, IEA based on GLRA1 (Hsa), Glra1 (Mmu)
- lgc-52 (Ligand-gated ion channel 50): implicated via orthology, IEA based on GLRA1 (Hsa), Glra1 (Mmu)
- lgc-55 (Ligand-Gated ion Channel): implicated via orthology, IEA based on GLRA1 (Hsa), Glra1 (Mmu)
